Organism: Caenorhabditis elegans
Source: Gene Ontology annotations
Aspect: molecular function
Evidence codes: IBA biological aspect of ancestor; IEA electronic annotation

Genes annotated directly: enables, IEA (191):
clec-70, clec-28, clec-168, C01B4.6, aagr-3, clec-43, clec-117, clec-140, clec-63, clec-143, clec-3, clec-40, clec-208, clec-74, clec-234, clec-164, clec-83, clec-72, clec-258, clec-11, clec-98, clec-51, clec-242, clec-79, clec-64,
clec-25, clec-55, aagr-2, hrg-11.3, clec-132, clec-108, clec-181, clec-197, F55H12.3, clec-231, clec-240, aagr-1, clec-130, clec-233, clec-229, clec-209, clec-17, clec-39, clec-57, clec-29, lat-2, clec-126, clec-121, Y46C8AM.1, clec-178,
clec-31, clec-19, clec-36, clec-18, clec-232, clec-75, clec-173, clec-264, gpcp-1, clec-186, clec-206, clec-107, clec-133, clec-20, clec-261, clec-99, clec-58, clec-35, ile-1, clec-221, F56A4.2, clec-89, clec-2, clec-94, clec-101,
gfat-2, clec-33, clec-265, clec-13, clec-34, gfat-1, gpcp-2, clec-12, clec-4, clec-66, clec-169, lat-1, eva-1, clec-144, aagr-4, clec-172, clec-239, clec-165, clec-185, clec-6, aman-2, clec-145, clec-22, clec-198, clec-100,
clec-32, clec-65, clec-52, clec-5, clec-84, clec-210, clec-118, clec-95, clec-26, clec-56, clec-241, clec-205, clec-225, Y19D10A.16, clec-85, clec-54, vps-13D, clec-148, T15B7.1, clec-59, clec-48, C54G4.4, clec-257, R02F11.12, W04B5.3,
Y54G2A.37, F17B5.10, clec-230, clec-73, clec-163, clec-42, clec-227, clec-41, clec-67, F44E2.10, clec-187, hrg-11.2, clec-82, clec-125, clec-151, clec-238, clec-207, ile-2, F38A1.11, clec-61, clec-128, clec-10, C25G4.17, clec-76, hrg-11.4,
clec-50, clec-170, clec-218, clec-175, clec-78, clec-174, aman-3, clec-53, aman-1, clec-71, clec-7, clec-153, clec-37, clec-106, clec-68, clec-146, clec-96, clec-27, clec-127, clec-167, clec-129, C49C3.11, clec-21, C43H6.6, clec-8,
clec-247, clec-49, clec-97, clec-105, clec-80, clec-9, clec-166, clec-24, clec-245, clec-122, clec-103, clec-246, clec-15, clec-228, clec-243, Y54G2A.7

Genes annotated directly: enables, IEA; IBA (24):
C27C7.5, C53D6.7, F40H6.5, F46A8.3, F46A8.4, F46A8.5, F46A8.8, F49F1.10, F49F1.11, F49F1.18, F49F1.9, lec-1, lec-10, lec-12, lec-2, lec-3, lec-4, lec-5, lec-6, lec-7, lec-8, lec-9, M6.11, pqn-84

Genes annotated directly: enables, IBA (7):
clec-196, clec-219, clec-87, clec-88, clec-91, F47G9.6, Y105E8B.9

Genes annotated directly: enables, IBA; IEA (14):
- clec-149 (C-type lectin domain-containing protein)
- clec-150 (C-type lectin domain-containing protein)
- clec-47 (C-type lectin domain-containing protein)
- clec-266 (C-type lectin domain-containing protein)
- clec-204 (C-type lectin domain-containing protein)
- clec-86 (C-type lectin domain-containing protein)
- clec-224 (C-type lectin domain-containing protein)
- Y38H6C.8 (C-type lectin domain-containing protein)
- clec-45 (C-type lectin domain-containing protein)
- clec-184 (C-type lectin domain-containing protein)
- clec-202 (C-type lectin domain-containing protein)
- F52E1.2 (C-type lectin domain-containing protein)
- clec-1 (C-type lectin domain-containing protein)
- clec-199 (C-type lectin domain-containing protein)

Further genes annotated to more specific terms (17):
- phy-2 (Prolyl 4-hydroxylase subunit alpha-2)
- phy-3 (Fe2OG dioxygenase domain-containing protein)
- dpy-18 (Prolyl 4-hydroxylase subunit alpha-1)
- H18N23.2 (Protein phosphatase 1 regulatory subunit)
- hxk-2 (Phosphotransferase)
- C17G10.1 (uS12 prolyl 3-hydroxylase)
- chil-14 (Glyco_18 domain-containing protein)
- hxk-1 (Phosphotransferase)
- let-268 (Procollagen-lysine,2-oxoglutarate 5-dioxygenase)
- hxk-3 (Phosphotransferase)
- gpi-1 (Glucose-6-phosphate isomerase)
- chil-10 (GH18 domain-containing protein)
- C14E2.4 (Fe2OG dioxygenase domain-containing protein)
- egl-9 (Hypoxia-inducible factor prolyl hydroxylase)
- CC8.2 (Protein phosphatase 1 regulatory subunit)
- Y43F8B.19 (Fe2OG dioxygenase domain-containing protein)
- phy-4 (Fe2OG dioxygenase domain-containing protein)

GO term: carbohydrate binding
Binding to a carbohydrate, which includes monosaccharides, oligosaccharides and polysaccharides as well as substances derived from monosaccharides by reduction of the carbonyl group (alditols), by oxidation of one or more hydroxy groups to afford the corresponding aldehydes, ketones, or carboxylic acids, or by replacement of one or more hydroxy group(s) by a hydrogen atom. Cyclitols are generally not regarded as carbohydrates.
Identifier: GO:0030246
Synonyms: sugar binding
Parent terms: is a binding
Child terms with annotated genes: polysaccharide binding (4); monosaccharide binding (16); oligosaccharide binding (2)
